# I-SMAD binding

Organism: Sus scrofa
Source: Gene Ontology annotations
Aspect: molecular function
Evidence codes: IBA biological aspect of ancestor; IEA electronic annotation

Binding to an inhibitory SMAD signaling protein.

Genes annotated directly: enables, IBA (4):
AXIN2, SMAD3, SMAD5, SMAD9

Genes annotated directly: enables, IEA (4):
ACVR1B, CTNNB1, SMAD2, TGFBR1

Genes annotated directly: enables, IBA; IEA (4):
- SMAD6 (SMAD family member 6)
- SMAD4 (SMAD family member 4)
- SMAD7 (SMAD family member 7)
- AXIN1 (axin 1)

Identifier: GO:0070411
Parent terms: is a SMAD binding
